# hsa-miR-31-5p

Organism: Homo sapiens
Source: Harmonizome dataset MiRTarBase microRNA Targets
Set type: microRNA
Association: target gene-microRNA associations from low-throughput or high-throughput microRNA targeting studies
Measurement: association by data aggregation

Genes (86):
AGO1, AKAP8L, ARPC5, ATP2A2, C2CD5, CASR, CDK1, CREG1, CXCL12, CYP27B1, DACT3, DDX19A, DKK1, DMD, DNAAF5, DNAJC5, EDC3, ETS1, EXOC6, EXOSC5, FLNA, FOXP3, FZD3, GHITM, GLI2,
GYG1, H2BC11, H2BC12, H2BC4, HIF1AN, HOXA7, HOXC13, ICAM1, ILF2, ITGA5, JAZF1, KLF13, LATS2, LRRC59, MCM2, MED12, MET, MLH1, MMP16, MPRIP, MYO1D, NDFIP2, NFAT5, NFATC2IP, NOL9,
NOP56, NUMB, NUP188, PCSK1N, PEX19, PPIL2, PPP2R2A, PPP4R3B, PRKCE, PTPRJ, RANGAP1, RASA1, RDX, RET, RETREG3, RHOA, RPA1, RPL37A, RPS4Y1, RPS7, SATB2, SELE, SFXN1, SRRM2, STK40,
STOML2, TIAM1, TNRC6B, TRIB3, TRRAP, TXNDC5, UBA6, YY1, ZC3H12C, ZC3H18, ZNF275

Link: http://mirtarbase.mbc.nctu.edu.tw/php/detail.php?mirtid=MIRT006468
